Organism: Danio rerio
Source: Gene Ontology annotations
Aspect: biological process
Evidence codes: IEA electronic annotation; ISS sequence or structural similarity

Genes annotated directly (3):
- yme1l1a (YME1-like 1a): involved in, IEA
- mief1 (mitochondrial elongation factor 1): involved in, ISS
- yme1l1b (YME1-like 1b): involved in, IEA

GO term: positive regulation of mitochondrial fusion
Any process that increases the frequency, rate or extent of merging of two or more mitochondria within a cell to form a single compartment.
Identifier: GO:0010636
Parent terms: is a regulation of mitochondrial fusion; is a positive regulation of organelle organization; is a positive regulation of developmental process
Regulates: positively regulates mitochondrial fusion
